# cellular response to stress (GO:0033554)

Organism: Mus musculus
Source: miEAA, GO Annotations indirect mature

microRNAs (49):
- mmu-miR-10a-5p
- mmu-miR-10b-5p
- mmu-miR-124-3p
- mmu-miR-1264-3p
- mmu-miR-138-5p
- mmu-miR-139-5p
- mmu-miR-146a-5p
- mmu-miR-146b-5p
- mmu-miR-17-5p
- mmu-miR-181a-5p
- mmu-miR-1955-5p
- mmu-miR-20a-5p
- mmu-miR-223-3p
- mmu-miR-224-5p
- mmu-miR-291b-3p
- mmu-miR-297b-3p
- mmu-miR-301b-3p
- mmu-miR-3082-5p
- mmu-miR-3090-3p
- mmu-miR-30e-5p
- mmu-miR-3102-3p
- mmu-miR-324-3p
- mmu-miR-329-3p
- mmu-miR-339-5p
- mmu-miR-340-5p
- mmu-miR-342-3p
- mmu-miR-344d-3p
- mmu-miR-344e-3p
- mmu-miR-362-3p
- mmu-miR-377-3p
- mmu-miR-410-3p
- mmu-miR-425-5p
- mmu-miR-466a-3p
- mmu-miR-466d-3p
- mmu-miR-466e-3p
- mmu-miR-466i-3p
- mmu-miR-466l-3p
- mmu-miR-466n-3p
- mmu-miR-467g
- mmu-miR-511-3p
- mmu-miR-5113
- mmu-miR-665-3p
- mmu-miR-669m-3p
- mmu-miR-706
- mmu-miR-743a-3p
- mmu-miR-743b-3p
- mmu-miR-760-5p
- mmu-miR-875-5p
- mmu-miR-9-5p
